Organism: Homo sapiens
Source: ChEA3 tissue library, upper GI
Content: genes co-expressed with the factor in samples of this tissue

Co-expressed genes (300):
MUC17, NHERF4, ALPI, CDHR2, TRIM31, KRT20, GPA33, MYO1A, CEACAM18, MUC3A, MOGAT2, MUC13, PLA2G12B, SPINK4, BTNL3, CDH17, ANPEP, IGHV7-81, CTAGE3P, GJB1, MLN, RP3-467N11.2, RP11-56M3.1, RP11-665E10.5, CDHR5,
RP11-799D4.1, IGKV1OR22-1, OR7E105P, SI, RP11-290H9.2, ISX, SH3GL1P2, HKDC1, PHB1P13, RP11-618N24.1, GIMAP1-GIMAP5, RP11-321E2.6, RP11-578F21.3, OR7E4P, HMGN2P13, PDX1, MEP1A, AC109344.1, CTB-88F18.2, CLDN24, RBPMSLP, CLCA1, CICP5, RIPPLY1, EIF4EP2,
RP5-1100E15.4, ACE2, TRPS1, SIGLEC18P, MTND4P23, MYO7B, RP5-837J1.1, AOC1, RPL7P14, GOT2P3, AC005477.1, CENPUP2, OTC, NR1H4, DMBT1, HMGB1P23, APOA4, PRMT1P1, MTND6P5, IGHV1OR15-3, TPM3P7, FCF1P5, NKX6-3, PSMD4P1, SLC6A19,
PTPN2P1, CLDN2, REG4, KRT8P31, HMGB4, MTND3P5, AC007326.9, FOSL1P1, RP11-108M12.2, RP11-96J15.2, OR52L2P, APOC3, RP11-330C7.4, CGN, TAS2R46, ENPP7, KRT8P1, KRT8P6, AQP10, CFTR, OR13G1, NHP2P1, TAS2R40, CUL1P1, DDC,
RP11-670N15.2, WASF1P1, GIP, RP11-163E9.2, ASNSP6, SIRPG, RP11-925D8.3, KIF12, TBCAP3, FABP1, KCNK16, AC012513.4, ZSCAN5B, KLF17P1, RHBDF1P1, ADAMTS9, EPS8L3, RPL30P13, RHOXF1, RP11-342F17.2, RP11-190A12.7, RP11-206F17.2, IGKV5-2, HMGN2P9, RP11-731D1.1,
MTTP, RP11-216N14.7, ABCG8, AC004022.8, LINC00265-3P, LGALS4, OR2A12, CLIC5, RP11-214K3.5, RNF152P1, OR10AC1, RBP2, RP11-284B18.3, MISP, RP11-640B6.1, VIL1, TRIM15, ALDOB, AC133644.3, SULT1C2, AC097721.1, SLC5A9, TMEM82, MTATP6P15, U51561.1,
MGAM2, TYRO3P, KPNA7, MTND5P30, MYH14, APOBEC1, BAIAP2L2, RP11-71B7.1, TSPAN8, SLC5A1, FER1L6, CDX2, RP11-674I16.1, OR7E7P, RP11-1H15.1, SMCO2, HNF4A, EIF4BP8, MTATP6P26, PRR15L, ZNF638, RP11-762B21.5, ZNF511-PRAP1, OR51M1, NARS1P2,
CFI, APOA1, CTNNA1P1, ARL13A, RP11-340I6.6, MUCL3, ERHP1, ERICH4, ACSL5, TAS2R15P, SOAT2, AC018442.1, CEACAM5, KIF13B, FZD5, BCAS1, CLRN3, CHMP4BP1, RP11-1094M14.7, SLC39A5, TLK1P1, ATP2A3, POLR3DP1, MYO15B, TECTB,
TRIM40, KRT18P13, RP11-432N13.2, USH1C, RP11-417N10.5, SLC44A4, TPI1P4, RP11-108K14.8, YRDCP2, GOLM1, SLC2A3P2, TEP1, TRANK1, RP11-767L7.1, RP11-241F15.1, MXRA5Y, CEP295NL, CDX1, BTBD6P1, SLC4A7, SACK1A, VIPR1, RP11-250H24.6, ITLN1, PLEKHH1,
AGKP1, SLC2A2, GJA1P1, RP11-155G14.5, KRT18P31, RPS15AP16, OR7E10P, TNFRSF14, TRBV29OR9-2, LLGL2, AMN, CTD-3214H19.16, UGT1A13P, ACTBP9, SNRNP70, FEV, MEIS3P2, IGKV3D-15, SLC15A1, CHGA, UNC5CL, IGHV3-41, SEC13P1, KRT8P4, MTND4P20,
SOWAHA, ZNF354B, TPM3P8, OMP, RP5-1041C10.3, GAPDHP51, MUC5B, ACE, RP11-278L15.6, EIF4HP1, RP11-321E2.5, RP11-346C16.2, AQP12B, CYP2A7, MAMDC4, MTMR11, CHAD, LDHAP3, RP11-737O24.3, GSTM3P2, MROH3P, ABR, CYP2C18, AC005077.8, GOLGA6L17P,
NRBF2P5, ONECUT2, TPT1P12, ST13P15, PLS1, UGT2A3, INS, RP11-314N13.10, TUBAL3, PVR, HMGB3P9, SAPCD2P3, RP11-95J11.1, RPL7P51, PSG3, CHP2, TRAK1, RP11-1148O4.1, SRRM2, KRT8P38, RP11-263K4.1, AC013262.1, SLC7A7, ITPR3, PCDHGB3

Transcription factor: NR1I2 (nuclear receptor subfamily 1 group I member 2)
